familial adult myoclonic epilepsy 5
Rattus norvegicus, Alliance of Genome Resources disease annotations

A familial adult myoclonic epilepsy characterized by onset of seizures in adolescence, followed by the development of cortical myoclonic tremor that has material basis in homozygous or compound heterozygous mutation in the CNTN2 gene on chromosome 1q32.1.

Identifier: DOID:0111691
Synonyms: early-onset epilepsy 5 with or without developmental delay; FAME5; familial cortical myoclonic tremor and epilepsy 5; familial cortical myoclonic tremor with epilepsy 5; FCMTE5
Parent terms: is a autosomal recessive disease; is a familial adult myoclonic epilepsy
Evidence codes: IEA electronic annotation

Associated genes (1):
- Cntn2 (contactin 2): implicated via orthology, IEA based on CNTN2 (Hsa)
